# Spinal Muscular Atrophies of Childhood

Organism: Homo sapiens
Source: Harmonizome dataset HuGE Navigator Gene-Phenotype Associations
Set type: phenotype
Association: gene-phenotype associations by automated GWAS curation
Measurement: genetic association by text-mining

A spinal muscular atrophy that is associated with the survival of motor neuron protein. (Human Disease Ontology, DOID_0060160)

Genes (7):
BIRC2 GTF2H2 HSPG2 NAIP SERF1A SMN1 SMN2
